signal transduction
Schizosaccharomyces pombe, Gene Ontology annotations

The cellular process in which a signal is conveyed to trigger a change in the activity or state of a cell. Signal transduction begins with reception of a signal (e.g. a ligand binding to a receptor or receptor activation by a stimulus such as light), or for signal transduction in the absence of ligand, signal-withdrawal or the activity of a constitutively active receptor. Signal transduction ends with regulation of a downstream cellular process, e.g. regulation of transcription or regulation of a metabolic process. Signal transduction covers signaling from receptors located on the surface of the cell and signaling via molecules located within the cell. For signaling between cells, signal transduction is restricted to events at and within the receiving cell.

Identifier: GO:0007165
Parent terms: is a cellular process; is a regulation of cellular process; part of cell communication; part of signaling; part of cellular response to stimulus
Child terms with annotated genes: cell surface receptor signaling pathway (1); G protein-coupled receptor signaling pathway (15); carbohydrate mediated signaling (10); intracellular signal transduction (226); sphingolipid mediated signaling pathway (1)
Aspect: biological process
Evidence codes: EXP inferred from experiment; IBA biological aspect of ancestor; IC inferred by curator; IEA electronic annotation; IMP mutant phenotype; ISM sequence model; ISS sequence or structural similarity; NAS non-traceable author statement

Genes annotated directly (10):
- ste4 (MAPK cascade adaptor protein Ste4): involved in, IEA; IBA
- amk2 (serine/threonine protein kinase AMPK (beta) regulatory subunit Amk2): involved in, IBA; IEA
- csk1 (cyclin-dependent kinase-activating kinase Csk1): involved in, IC PMID:10226032; IBA
- SPOM_SPBC16E9.02C (CUE domain protein): involved in, ISS
- pef1 (cyclin-dependent protein kinase Pho85/PhoA-like Pef1): involved in, IC PMID:10982385
- mak3 (phosphorelay sensor kinase Mak3): involved in, IEA; IBA
- cki3 (serine/threonine protein kinase (CK1 family) Cki3): involved in, IMP PMID:26525038; IBA
- gti1 (gluconate transmembrane transporter inducer Gti1): involved in, ISM
- SPOM_SPBC3F6.01C (serine/threonine protein phosphatase): involved in, ISS
- pzh1 (serine/threonine protein phosphatase Pzh1): involved in, EXP PMID:23962284

Genes annotated directly: involved in, IBA (32):
- cdc2 (cyclin-dependent protein kinase Cdk1/Cdc2)
- cdc42 (Rho family GTPase Cdc42)
- cki1 (serine/threonine protein kinase (CK1 family) Cki1)
- cki2 (serine/threonine protein kinase (CK1 family) Cki2)
- ckk2 (calcium/calmodulin-dependent (CaMKK) protein kinase kinase Ckk2/Ppk34)
- cmk1 (calcium/calmodulin-dependent protein kinase Cmk1)
- gsk3 (serine/threonine protein kinase Gsk3)
- gsk31 (serine/threonine protein kinase Gsk31)
- hhp1 (serine/threonine protein kinase (CK1 family) Hhp1)
- hhp2 (serine/threonine protein kinase (CK1 family) Hhp2)
- hsk1 (Dbf4(Dfp1)-dependent protein kinase Hsk1)
- mob1 (Sid2-Mob1 kinase complex regulatory subunit Mob1)
- mob2 (protein kinase activator Mob2)
- pmp1 (dual-specificity MAP kinase phosphatase Pmp1)
- ptc1 (serine/threonine protein phosphatase PP2C catalytic subunit Ptc1)
- ptc2 (serine/threonine protein phosphatase PP2C catalytic subunit Ptc2)
- ptc3 (protein phosphatase PP2C catalytic subunit Ptc3)
- ptc4 (mitochondrial serine/threonine protein phosphatase PP2C catalytic subunit Ptc4)
- pyp1 (protein tyrosine phosphatase Pyp1)
- pyp2 (protein tyrosine phosphatase Pyp2)
- pyp3 (protein tyrosine phosphatase Pyp3)
- rad24 (14-3-3 protein Rad24)
- rad25 (14-3-3 protein Rad25)
- rho1 (Rho family GTPase Rho1)
- rho2 (Rho family GTPase Rho2)
- rho3 (Rho family GTPase Rho3)
- rho4 (Rho family GTPase Rho4)
- rho5 (Rho family GTPase Rho5)
- spo4 (serine/threonine protein kinase (DDK family) Spo4)
- SPOM_SPBPJ4664.02 (glycoprotein)
- tea1 (cell end marker Tea1)
- tea3 (cell end marker Tea3)

Genes annotated directly: involved in, IEA (30):
- rga5 (Rho-type GTPase-activating protein Rga5)
- rga9 (RhoGAP family GTPase-activator protein)
- rga3 (Rho-type GTPase-activating protein Rga3)
- rga2 (putative Rho-type GTPase-activating protein Rga2)
- gpa1 (G-protein alpha subunit)
- par1 (serine/threonine protein phosphatase PP2A regulatory subunit B-56 Par1)
- pck1 (protein kinase C (PKC)-like Pck1)
- par2 (serine/threonine protein phosphatase PP2A regulatory subunit B-56 Par2)
- mak2 (phosphorelay sensor kinase Mak2)
- mak1 (phosphorelay sensor kinase Mak1)
- cyr1 (adenylate cyclase)
- rhb1 (Rheb GTPase Rhb1)
- ste20 (target of rapamycin complex 2 subunit ste20)
- pka1 (cAMP-dependent protein kinase catalytic subunit Pka1)
- rga7 (Rho-type GTPase-activating protein Rga7)
- mfm3 (M-factor precursor Mfm3)
- plc1 (phosphoinositide phospholipase C Plc1)
- rga6 (Rho-type GTPase-activating protein Rga6)
- git5 (G protein beta subunit Git5)
- mfm2 (M-factor precursor Mfm2)
- gpa2 (heterotrimeric G protein alpha-2 subunit Gpa2)
- rga1 (Rho-type GTPase-activating protein Rga1)
- rga4 (Rho-type GTPase-activating protein Rga4)
- rga8 (putatiRho-type GTPase-activating protein Rga8)
- pck2 (protein kinase C Pck2)
- map2 (P-factor pheromone Map2)
- cpc2 (40S ribosomal protein RACK1)
- ras1 (GTPase Ras1)
- rga10 (Rho-type GTPase-activating protein)
- mfm1 (M-factor precursor Mfm1)

Genes annotated directly: involved in, NAS (5):
- cbs2 (protein kinase activator)
- pac2 (cAMP-independent regulatory protein Pac2)
- pat1 (serine/threonine protein kinase Ran1/Pat1)
- ppk25 (serine/threonine protein kinase Ppk25)
- zds1 (zds family phosphatase type A regulator Zds1)

Genes annotated directly: involved in, IC (5):
- nnk1 (serine/threonine protein kinase Nnk1)
- ckb2 (CK2 family regulatory subunit protein)
- spo6 (Spo4-Spo6 kinase complex regulatory subunit Spo6)
- ckb1 (CK2 family regulatory subunit Ckb1)
- pas1 (cyclin Pas1)

Further genes annotated to more specific terms (204):
tip41, der1, sin1, rum1, bub3, bit2, sty1, cek1, SPOM_SPAC16E8.13, rad4, lam2, hta2, win1, nak1, dma1, sre1, map3, hrk1, ssp2, rfc5, tor2, byr1, cgs1, srw1, cig2,
tor1, pkd2, pim1, mrs6, tpx1, ctp1, wsc1, mks1, lam1, cdc13, ark1, spg1, rgf3, dsc4, etd1, mkh1, gdi1, skb5, arf6, tap42, psk1, ppk6, bxi1, bub1, otu1,
yos9, gcn1, gcn2, mcs4, spa2, shk2, lam4, mre11, ric8, chk1, git3, ksp1, rgf1, yih1, ase1, clp1, byr2, shk1, lcb4, rcn1, stt4, pmo25, tsc2, mad3, dcr2,
sid2, igo1, ubc4, sog2, rqh1, erm1, ncs1, mdb1, scd1, pld1, ste6, pit1, rfc2, bit61, dsc3, nbs1, ire1, slp1, SPOM_SPAC1687.17C, mek1, gef2, mip1, spk1, dsc5, ski7,
sfr1, mug27, hsp90, pik3, ppb1, efc25, pmk1, dsc1, cdc11, cdr2, swi3, crb2, cds1, mpr1, toc1, rad26, pik1, tel1, wis1, cdc25, rfc3, SPOM_SPAC18B11.11, dss4, ecm33, mad2,
pek1, mus81, cdt1, SPOM_SPAC6B12.13, git11, orb6, ppk31, pom1, glc8, mph1, wis4, plo1, cdc45, mad1, ksg1, set9, mor2, mde3, bip1, hus1, oga1, rgs1, sck2, eme1, sid4,
sck1, cif1, sbp1, tea5, ppk33, ahk1, lam3, elg1, rad50, rad9, rgf2, cap1, dsk1, rfc4, rbd2, dsc2, cdc48, hta1, sid1, scp1, ppk11, dbl3, git1, cdr1, mrc1,
ero11, hbs1, nro1, ymr1, wat1, cnb1, dom34, ppk18, ssp1, swi1, ski2, wee1, ufd1, pdk1, tco89, iml1, rad17, git7, mam2, spc7, cdc7, prz1, ste7, rdi1, dfp1,
cdc14, ero12, rad3, rad1
